GO term: cellular response to fructose stimulus
Species: Rattus norvegicus
Database: Gene Ontology annotations
Description: Any process that results in a change in state or activity of a cell (in terms of movement, secretion, enzyme production, gene expression, etc.) as a result of a fructose stimulus.
Identifier: GO:0071332
Parent terms: is a response to fructose; is a cellular response to hexose stimulus
Aspect: biological process
Evidence codes: IDA direct assay; IEA electronic annotation; IEP expression pattern; ISO sequence orthology; ISS sequence or structural similarity

Genes annotated directly (6):
- Ppargc1a (PPARG coactivator 1 alpha): involved in, IEP PMID:21212096
- Pck1 (phosphoenolpyruvate carboxykinase 1): involved in, IEP PMID:21212096
- Ppara (peroxisome proliferator activated receptor alpha): involved in, IEP PMID:11934685
- Xbp1 (X-box binding protein 1): involved in, ISO
- Slc26a6 (solute carrier family 26 member 6): involved in, ISO
- Slc2a5 (solute carrier family 2 member 5): involved in, IDA PMID:9820812; ISS; IEA; ISO
